Organism: Danio rerio
Source: Gene Ontology annotations
Aspect: molecular function
Evidence codes: ISS sequence or structural similarity

Genes annotated directly (1):
- slc46a1 (solute carrier family 46 member 1): enables, ISS

GO term: methotrexate transmembrane transporter activity
Enables the transfer of methotrexate, 4-amino-10-methylformic acid from one side of a membrane to the other. Methotrexate is a folic acid analogue and a potent competitive inhibitor of dihydrofolate reductase.
Identifier: GO:0015350
Parent terms: is a dicarboxylic acid transmembrane transporter activity; is a xenobiotic transmembrane transporter activity
